positive regulation of neurogenesis
Sus scrofa, Gene Ontology annotations

Any process that activates or increases the frequency, rate or extent of neurogenesis, the generation of cells within the nervous system.

Identifier: GO:0050769
Synonyms: up regulation of neurogenesis; up-regulation of neurogenesis; upregulation of neurogenesis
Parent terms: is a positive regulation of cell development; is a regulation of neurogenesis; is a positive regulation of nervous system development
Regulates: positively regulates neurogenesis
Child terms with annotated genes: positive regulation of neuroblast proliferation (7); positive regulation of gliogenesis (22); positive regulation of long-term neuronal synaptic plasticity (4); positive regulation of axonogenesis (28); positive regulation of dendrite morphogenesis (12)
Aspect: biological process
Evidence codes: IBA biological aspect of ancestor; IEA electronic annotation; ISS sequence or structural similarity

Genes annotated directly (5):
- OPRM1 (opioid receptor mu 1): involved in, ISS
- SOX11 (SRY-box transcription factor 11): involved in, ISS; IEA
- NUMBL (NUMB like endocytic adaptor protein): involved in, IBA; IEA
- NUMB (NUMB endocytic adaptor protein): involved in, IBA; IEA
- LRP2 (LDL receptor related protein 2): involved in, IEA; ISS

Genes annotated directly: involved in, IEA (12):
SERPINF1, GPER1, HAP1, GPRASP3, RASSF10, NAP1L1, IFNG, ZNF335, WNT2, TRIM32, TGM2, CX3CR1

Further genes annotated to more specific terms (70):
- ANKRD27 (ankyrin repeat domain 27)
- BIN1 (bridging integrator 1)
- CAPRIN1 (cell cycle associated protein 1)
- CAPRIN2 (caprin family member 2)
- CDH2 (cadherin 2)
- CDKL3 (cyclin dependent kinase like 3)
- CHODL (chondrolectin)
- CLCF1 (cardiotrophin like cytokine factor 1)
- CTNNB1 (catenin beta 1)
- CUL7 (cullin 7)
- CUX2 (cut like homeobox 2)
- DCT (dopachrome tautomerase)
- DISC1 (DISC1 scaffold protein)
- DSCAM (DS cell adhesion molecule)
- EFNA5 (ephrin A5)
- EGR2 (early growth response 2)
- FBXW8 (F-box and WD repeat domain containing 8)
- FMR1 (Fragile X messenger ribonucleoprotein 1)
- FXR1 (FMR1 autosomal homolog 1)
- FXR2 (FMR1 autosomal homolog 2)
- FZD3 (frizzled class receptor 3)
- GOLGA4 (golgin A4)
- HES1 (hes family bHLH transcription factor 1)
- IL34 (interleukin 34)
- IL6 (interleukin 6)
- ISLR (immunoglobulin superfamily containing leucine rich repeat)
- ISLR2 (immunoglobulin superfamily containing leucine rich repeat 2)
- JUP (junction plakoglobin)
- KDM1A (lysine demethylase 1A)
- MAP3K13 (mitogen-activated protein kinase kinase kinase 13)
- MAP6 (microtubule associated protein 6)
- MDK (midkine)
- METRN (meteorin, glial cell differentiation regulator)
- NEURL1 (neuralized E3 ubiquitin protein ligase 1)
- NOTCH1 (notch receptor 1)
- NRP1 (neuropilin 1)
- NTN1 (netrin 1)
- OBSL1 (obscurin like cytoskeletal adaptor 1)
- PAFAH1B1 (platelet activating factor acetylhydrolase 1b regulatory subunit 1)
- PLAG1 (PLAG1 zinc finger)
- PLXNB1 (plexin B1)
- PLXNB2 (plexin B2)
- PLXNB3 (plexin B3)
- PLXNC1 (plexin C1)
- PLXND1 (plexin D1)
- POU4F2 (POU class 4 homeobox 2)
- PRKCH (protein kinase C eta)
- PRKCI (protein kinase C iota)
- PTN (pleiotrophin)
- QKI (QKI, KH domain containing RNA binding)
- RAB21 (RAB21, member RAS oncogene family)
- ROBO1 (roundabout guidance receptor 1)
- SEMA4D (semaphorin 4D)
- SEMA7A (semaphorin 7A)
- SERPINE2 (serpin family E member 2)
- SHOX2 (SHOX homeobox 2)
- SLITRK1 (SLIT and NTRK like family member 1)
- SMARCD3 (SWI/SNF related, matrix associated, actin dependent regulator of chromatin, subfamily d, member 3)
- SOX10 (SRY-box transcription factor 10)
- SOX8 (SRY-box transcription factor 8)
- SS18L1 (SS18L1 subunit of BAF chromatin remodeling complex)
- TGFB1 (transforming growth factor beta 1)
- TNF (tumor necrosis factor)
- TNFRSF1B (TNF receptor superfamily member 1B)
- TWF2 (twinfilin actin binding protein 2)
- VEGFA (vascular endothelial growth factor A)
- VIM (vimentin)
- ZFYVE27 (zinc finger FYVE-type containing 27)
- ZNF365 (zinc finger protein 365)
- ZNF488 (zinc finger protein 488)
